# autophagosome

Organism: Homo sapiens
Source: Harmonizome dataset GeneRIF Biological Term Annotations
Set type: biological term
Association: gene-biological term associations from literature-supported statements describing functions of genes
Measurement: association by literature curation

A double-membrane-bounded compartment in which endogenous cellular material is sequestered; known as autophagosome in yeast. (Gene Ontology, GO_0005776)

Genes (48):
ATG12P1, ATG13, ATG14, ATG16L1, ATG2A, ATG2B, ATG3, ATG4A, ATG4B, ATG4D, ATG5, ATG7, ATG9A, ATP6V0A1, BAG3, BNIP3, BNIP3L, CLTC, DICER1, DVL2, EMD, GABARAPL2, GPSM1, JUN, KIF5B,
MAP1LC3A, MCOLN3, MIR130A, MTMR3, MTOR, PLEKHF1, RAB33B, RAB5A, RAB7A, RB1CC1, SCOC, SH3GLB1, SNCA, SNX18, SOD1, SQSTM1, TBC1D2, TBC1D5, TECPR1, ULK1, WAC, WIPI1, ZFYVE26
